GO term: acireductone dioxygenase [iron(II)-requiring] activity
Species: Drosophila melanogaster
Database: Gene Ontology annotations
Description: Catalysis of the reaction: 1,2-dihydroxy-5-(methylthio)pent-1-en-3-one + O2 = 4-methylthio-2-oxobutanoate + formate + H+.
Identifier: GO:0010309
Synonyms: 1,2-dihydroxy-3-keto-5-methylthiopentene dioxygenase activity; acireductone dioxygenase (Fe2+-requiring) activity
Parent terms: is a oxidoreductase activity, acting on single donors with incorporation of molecular oxygen, incorporation of two atoms of oxygen
Aspect: molecular function
Evidence codes: IBA biological aspect of ancestor; IEA electronic annotation; ISS sequence or structural similarity

Genes annotated directly (1):
- Adi1 (Acireductone dioxygenase 1): enables, IEA; ISS; IBA
